Organism: Homo sapiens
Source: Human Phenotype Ontology gene annotations

Genes with this phenotype in their diseases (2):
- FGFR2 (fibroblast growth factor receptor 2): Jackson-Weiss syndrome (OMIM:123150, 1/6)
- FGFR1 (fibroblast growth factor receptor 1): Jackson-Weiss syndrome (OMIM:123150, 1/6)

Phenotype: Calcaneonavicular fusion
Synostosis of the calcaneus with the navicular bone.
Identifier: HP:0008122
Parent terms: is a Tarsal synostosis
